MEF2C (myocyte enhancer factor 2C)
Homo sapiens, ChEA3 tissue library, ovary

Content: genes co-expressed with the factor in samples of this tissue

Co-expressed genes (300):
PTK2B, LCP2, JAK3, ITGB2, IRF8, PLCB2, IKZF1, CD37, DOCK8, ITGAL, DOCK2, CSF1R, NCKAP1L, MYO1G, CD4, STAB1, CORO1A, PTPRE, ARHGAP45, WDFY4, TMC8, FERMT3, SELPLG, EVI2B, LAPTM5,
CD53, CSF2RB, BCL11B, NLRC5, SASH3, GMIP, KIAA0513, SH2D3C, HCK, NCF4, PIK3R5, PTPRC, STAT5A, NLRC3, ANKRD44, EMILIN2, CD93, LAT2, CYTH4, PTGER4, HCLS1, TIFAB, TRAC, KLHL6, FCGR3A,
TLR6, AKNA, PECAM1, CD68, ARRB2, IL16, ALOX5, CTSS, MMP9, MPEG1, CD3E, TAGAP, CD163, FMNL1, ARHGAP30, TRAF3IP3, MYD88, SIGLEC14, LGALS9, ATP2A3, ITGAX, PTAFR, ADA2, LRRC25, ITGAM,
CD48, NRROS, INPP5D, LIMD2, RCSD1, CELF2, VSIR, CD27, CACNA1H, PLXNC1, TIGIT, FCGR2B, AC013264.1, FCMR, CYBC1, TLR2, CD22, FTH1P2, IL2RG, CD79A, MS4A1, IGHA1, LDLRAD4, UBA7, TRANK1,
HBA1, JAML, ZNF75A, ARHGAP9, ZAP70, FCGR2A, PTPRCAP, IL2RB, TYROBP, TRBC1, TRBC2, SLA, CLEC10A, CD300LF, IGLL5, NHSL2, DOK3, CCNL1, TENT5C, IGLV1-51, NLRP1, TLR4, MDFIC, GIMAP4, SIGLEC1,
GAS7, RAC2, ITGB7, SCAND3, DACT3, PLEKHO2, RASAL3, VAV1, CCL21, TLR1, TBC1D27P, C1QC, IL10RA, THEMIS2, GRAP, TECPR1, LAIR1, CYBB, MICAL1, CD14, EXOC3L4, POU2F2, RIPOR2, IGHG2, APLNR,
HLA-E, MOB3A, RBM33, IGHG3, RASGRP2, ZEB2, ITM2A, NCF2, TRAF1, SPN, GRIFIN, SEMA4A, SIPA1, NAPSB, FCGR1A, TYMP, LILRB1, ZNF652, HK3, CD28, MPO, HIVEP3, SLC22A20P, ATG16L2, DGKA,
SLC15A3, MNT, FAM180B, IL21R, CCAR1, GVINP1, BTK, AC018755.18, DENND3, RASSF4, FGR, MEF2D, TBXAS1, PIK3CD, IGHG4, SEPTIN1, TLE3, TBC1D22A, PTPN7, RASSF5, SH3BP2, FOXN3, GPR65, MAST3, IGKV1-12,
FOLR2, PRMT2IP, KIF21B, C1QA, MAPK9, PRKCB, DYSF, C1QTNF1, STX11, SNX18, PLVAP, S1PR4, SLCO2B1, ACAP1, ABTB1, NBEAL2, HLA-H, MAU2, ADCY9, TOM1, ERN1, LILRB4, PIK3AP1, P2RX1, SEPTIN6,
ZNF586, ADGRG5, IGLV7-43, GGA2, MZB1, TNFRSF4, SNX20, AC079325.6, AC027682.1, IGLV3-27, CD38, GIMAP5, FGD2, TASL, XYLT1, MKNK1, PHC2, STXBP2, PREX1, SUN2, IGHV1-46, RORA, DAAM2, PARVG, H2BP1,
TIPE2, SCML4, SKIDA1, CD79B, MYO1F, HMCN2, TCIRG1, PPEF1, PSD4, PIK3R6, ZZEF1, CTB-133G6.1, RNF175, C1QB, ITGA4, IGSF6, CRISPLD2, CARD11, WAS, FBXW7, APOL3, HNRNPA1L3, PSMB10, PIK3CG, LRP1,
CCDC88B, C5orf58, SELL, SP100, BAZ2A, CENPUP2, MON1B, AOC3, GIMAP8, IGHA2, CEACAM4, IGKV2D-30, HPS1, PRF1, TMEM127, IGKV1-39, HINT3, CHRNB1, SEMA4D, LDB3, AC010886.2, HLX, AC092568.1, RAPGEF1, MAP4K1
